Organism: Mus musculus
Source: Mouse Genome Informatics, Mammalian Phenotype annotations of single-gene genotypes

Genes whose perturbation gives this phenotype (3):
- Cacna1c (calcium channel, voltage-dependent, L type, alpha 1C subunit): Cacna1c<tm2.1Wac>/Cacna1c<tm2.1Wac> PMID:25368181
- Cdk5rap1 (CDK5 regulatory subunit associated protein 1): Cdk5rap1<tm1.2Tomik>/Cdk5rap1<tm1.2Tomik> PMID:25738458
- Micu2 (mitochondrial calcium uptake 2): Micu2<Gt(OST409343)Lex>/Micu2<Gt(OST409343)Lex> PMID:29073106

Phenotype: decreased calcium uptake by cardiac muscle
decreased directed movement of calcium ions into cardiac muscle; decreased or disrupted uptake may give rise to energetic deficit and oxidative stress. leading to cardiac disease
Identifier: MP:0012557
Parent terms: is a abnormal myocardial fiber physiology; is a decreased muscle cell calcium uptake
